Fyn tyrosine protein kinase (FYN)
Therapeutic Target Database, successful target

Gene: FYN
Synonyms: Tyrosine-protein kinase Fyn; Src-like kinase; SLK; Proto-oncogene tyrosine-protein kinase Fyn; Proto-oncogene c-Fyn; Proto-oncogene Syn; Fyn p59-Fyn; Fyn Protooncogene Syn
Class: Kinase
EC number: EC 2.7.10.2
Function: Inactive FYN is phosphorylated on its C-terminal tail within the catalytic domain. Following activation by PKA, the protein subsequently associates with PTK2/FAK1, allowing PTK2/FAK1 phosphorylation, activation and targeting to focal adhesions. Involved in the regulation of cell adhesion and motility through phosphorylation of CTNNB1 (beta-catenin) and CTNND1 (delta-catenin). Regulates cytoskeletal remodeling by phosphorylating several proteins including the actin regulator WAS and the microtubule-associated proteins MAP2 and MAPT. Promotes cell survival by phosphorylating AGAP2/PIKE-A and preventing its apoptotic cleavage. Participates in signal transduction pathways that regulate the integrity of the glomerular slit diaphragm (an essential part of the glomerular filter of the kidney) by phosphorylating several slit diaphragm components including NPHS1, KIRREL1 and TRPC6. Plays a role in neural processes by phosphorylating DPYSL2, a multifunctional adapter protein within the central nervous system, ARHGAP32, a regulator for Rho family GTPases implicated in various neural functions, and SNCA, a small pre-synaptic protein. Participates in the downstream signaling pathways that lead to T-cell differentiation and proliferation following T-cell receptor (TCR) stimulation. Phosphorylates PTK2B/PYK2 in response to T-cell receptor activation. Also participates in negative feedback regulation of TCR signaling through phosphorylation of PAG1, thereby promoting interaction between PAG1 and CSK and recruitment of CSK to lipid rafts. CSK maintains LCK and FYN in an inactive form. Promotes CD28-induced phosphorylation of VAV1. Non-receptor tyrosine-protein kinase that plays a role in many biological processes including regulation of cell growth and survival, cell adhesion, integrin-mediated signaling, cytoskeletal remodeling, cell motility, immune response and axon guidance.

Drugs by highest clinical status
Approved: Dasatinib (inhibitor)
Phase 1: JNJ-26483327 (inhibitor)
Investigative: 1-Methoxy-2-[2-(2-Methoxy-Ethoxy]-Ethane (inhibitor); CEP-6331 (inhibitor); JNJ-10198409 (inhibitor); PMID15546730C2 (inhibitor); CEP-5104 (inhibitor); Ro-4396686 (inhibitor)
